# regulation of calcium-dependent activation of synaptic vesicle fusion

Organism: Danio rerio
Source: Gene Ontology annotations
Aspect: biological process
Evidence codes: IBA biological aspect of ancestor

Any process that modulates the frequency, rate or extent of calcium-dependent activation of synaptic vesicle fusion.

Genes annotated directly (1):
- rimbp2b (RIMS binding protein 2b): involved in, IBA

Identifier: GO:0150037
Parent terms: is a regulation of synaptic vesicle fusion to presynaptic active zone membrane
Regulates: regulates calcium-dependent activation of synaptic vesicle fusion
